# PD218710

Organism: Homo sapiens
Source: Probes & Drugs

Targets (4):
- ALDH1A1 (aldehyde dehydrogenase 1 family member A1): biochemical pActivity 4.4
- CYP3A4 (cytochrome P450 family 3 subfamily A member 4): biochemical pActivity 4.5
- PTR1: biochemical pActivity 4.96
- TSHR (thyroid stimulating hormone receptor): biochemical pActivity 7.0
